vitamin D receptor signaling pathway
Homo sapiens, miEAA, miRPathDB GO Biological process mature

microRNAs (4):
- hsa-miR-1-3p
- hsa-miR-125b-5p
- hsa-miR-4691-5p
- hsa-miR-96-5p
